GO term: sulfatide binding
Species: Rattus norvegicus
Database: Gene Ontology annotations
Description: Binding to sulfatide, also known as 3-O-sulfogalactosylceramide, SM4, or sulfated galactocerebroside. Sulfatide is a class of sulfoglycolipid, which are glycolipids that contain a sulfate group.
Identifier: GO:0120146
Synonyms: 3-O-sulfogalactosylceramide binding; SM4 binding; sulfated galactocerebroside binding
Parent terms: is a glycolipid binding
Aspect: molecular function
Evidence codes: IEA electronic annotation; ISO sequence orthology; ISS sequence or structural similarity

Genes annotated directly (6):
- Cln6 (CLN6, transmembrane ER protein): enables, IEA; ISO
- Trem2 (triggering receptor expressed on myeloid cells 2): enables, IEA; ISO
- Ppt1 (palmitoyl-protein thioesterase 1): enables, ISS; ISO
- Tpp1 (tripeptidyl peptidase 1): enables, ISS; ISO
- Cln3 (CLN3 lysosomal/endosomal transmembrane protein, battenin): enables, ISO
- Manf (mesencephalic astrocyte-derived neurotrophic factor): enables, ISO
